Organism: Homo sapiens
Source: Harmonizome dataset TargetScan Predicted Nonconserved microRNA Targets
Set type: microRNA
Association: target gene-microRNA associations predicted using nonconserved miRNA seed sequences
Measurement: association by computational motif search

Genes (220):
ERO1A, HECTD2, NR5A2, BMX, FLRT3, GIPC2, UQCRC2, MYOC, GBP1, SLC25A32, TMED5, GSAP, FAM47E, ADSS2, ID4, CAST, ZNF250, LAMTOR3, OR12D2, VWA2, KCTD21, UBXN10, SUCLG2, TADA3, HELZ,
KNOP1, ZNF488, CENPK, GCLC, B3GNT1, TMEM168, RUFY2, DNAJA4, CCNG1, AKAP10, CXCL14, EPB41L5, GAGE1, TCEAL1, MLYCD, F9, NALCN, BAG5, GPR137C, SYTL4, BCL7A, KICS2, BSPRY, CYP2B6, NMUR2,
MYOZ2, MEGF9, SLC46A3, C9orf163, NAT1, MRS2, F5, ABCA8, ENPP6, GINS4, SRFBP1, TRDMT1, ZNF519, CCDC141, AHI1, ACKR4, BHLHE41, TAF4B, APBB1IP, SEPTIN8, C2orf72, PITPNC1, AFG2B, GPC4, DENND10,
SLC38A2, CAVIN4, CRPPA, ARSJ, KLC4, MRPS35, SLC4A8, ARHGAP24, MRPL18, PDZD11, AKAP5, PYROXD1, MACF1, NHLRC2, TRAPPC8, EHHADH, PARD3, SCN7A, USP8, ZNF562, CEP55, PRY2, ASCC3, YWHAE, PRY,
COLGALT1, IER2, TVP23C, ERCC6L, NCF2, ZNF92, PDE4D, SLC16A6, HPGD, SI, FLRT2, HLA-A, BTN2A2, VPS37A, CDH13, SUCLA2, UBQLN1, SULF1, KIAA1210, NPHS1, DOCK8, PATE2, STK17B, SRSF12, DEK,
ZMYND12, SEPTIN14, KRT38, MMP16, MTMR7, SCML1, RGPD4, MAK, YIPF5, GNPTAB, STAU2, SVOPL, R3HDML, NYAP2, BOD1, C8orf34, ADARB1, CC2D2B, RGPD6, SLC30A4, ASPH, GCC2, RGPD5, RGPD8, CDK1,
STOML3, ERBB4, ZMPSTE24, DNAJB12, PRAMEF19, POPDC1, PLEKHS1, PRSS23, SERPINB9, FEM1C, ZNF555, ARSG, UBA5, NRCAM, LY75, LOC391003, THRAP3, MACIR, STRADA, CCDC125, ARID2, POLR2D, RASSF5, ZNF492, FMO2,
TTC22, COL12A1, CSPG4, KIAA1143, PTGDR, ACOT13, LRRC19, MOSPD2, PDS5B, HSPA12A, UBE2D2, DGKB, NFKB1, CRISPLD1, FOXO3, SLITRK6, CNTNAP3B, ABCC9, FAM114A2, RCOR1, MAN2A1, EFNA1, DNAJC6, CAND2, PCDHB16,
NOX4, KRTAP4-2, MCTP1, RTTN, HMGB1, UCHL5, TIMM8B, KAT2B, FAM110C, TFEC, NDUFAF4, MCM8, PRRG1, MIS18BP1, LOC643802, MALT1, SLC25A46, CCBE1, ZNF43, VAT1L

Set: hsa-miR-4633-5p
Link: http://www.targetscan.org/cgi-bin/targetscan/vert_70/targetscan.cgi?mirg=hsa-miR-4633-5p
